ATF6 (Homo sapiens): relations recorded in curated interaction databases

ATF6 interacts with ACAA2 (BioGRID) [PMID 31536960]; ACLY (IntAct/BioGRID) [PMID 25609649]; APOD (IntAct/BioGRID) [PMID 25609649]; APP (BioGRID) [PMID 21832049]; ATF6B (IntAct/BioGRID/HPRD) [PMID 11158310, 23661758]; BIN1 (IntAct) [PMID 31413325]; BPGM (IntAct/BioGRID) [PMID 21988832]; BTNL2 (BioGRID) [PMID 33961781]; BTNL3 (BioGRID) [PMID 33961781]; CANX (BioGRID) [PMID 35271311]; CCDC107 (BioGRID) [PMID 33961781]; CD160 (BioGRID) [PMID 33961781]; CD300E (IntAct/BioGRID) [PMID 28514442]; CDC42 (BioGRID) [PMID 31871319]; CDH5 (IntAct/BioGRID) [PMID 28514442, 33961781]; CEBPD (BioGRID) [PMID 29601799]; CFTR (IntAct) [PMID 36012204]; CHRNB1 (BioGRID) [PMID 33961781]; CLEC2D (IntAct/BioGRID) [PMID 28514442]; CLEC3A (IntAct/BioGRID) [PMID 28514442, 33961781]; COP1 (IntAct/BioGRID) [PMID 25609649, 33961781]; CREB1 (IntAct/BioGRID) [PMID 19543265, 20936779]; CREB3L3 (IntAct/HPRD) [PMID 16469704]; CREBZF (BIND) [PMID 12805554]; CRTC2 (IntAct/DIP) [PMID 19543265].
ATF6 interacts with CYP26B1 (BioGRID) [PMID 33961781]; DAPK1 (IntAct/BioGRID) [PMID 29513927]; DDC (IntAct/BioGRID) [PMID 21988832]; DERL1 (BioGRID) [PMID 34079125]; DET1 (BioGRID) [PMID 33961781]; DNAJC1 (BioGRID) [PMID 33957083]; DNAJC16 (BioGRID) [PMID 33957083]; DNAJC25 (BioGRID) [PMID 33957083]; EDDM3B (BioGRID) [PMID 33961781]; EIF2AK3 (BioGRID) [PMID 34623328]; ELOVL5 (BioGRID) [PMID 34079125]; EMD (BioGRID) [PMID 34079125]; EPHX2 (BioGRID) [PMID 31536960]; ERLEC1 (IntAct/BioGRID) [PMID 26186194, 28514442, 33961781]; ERN1 (BioGRID) [PMID 34623328]; FBXO2 (BioGRID) [PMID 33961781]; FBXO6 (BioGRID) [PMID 22268729, 32409323]; FHL3 (BioGRID) [PMID 33961781]; FKBP8 (BioGRID) [PMID 32877691]; GABRD (IntAct/BioGRID) [PMID 28514442, 33961781]; GPIHBP1 (BioGRID) [PMID 33961781]; GTF2I (BioGRID/HPRD) [PMID 11287625]; HIBADH (BioGRID) [PMID 31536960]; HLA-DQA1 (BioGRID) [PMID 33961781]; HLA-E (IntAct/BioGRID) [PMID 26186194, 28514442].
ATF6 interacts with HNF4A (BIND) [PMID 14988562]; HNRNPL (BioGRID) [PMID 28611215]; HSD17B11 (BioGRID) [PMID 34079125]; HSPA5 (IntAct) [PMID 27238082]; IL7 (BioGRID) [PMID 33961781]; KCNC3 (BioGRID) [PMID 33961781]; KCNG4 (BioGRID) [PMID 33961781]; LDHA (BioGRID) [PMID 31536960]; LMAN2 (BioGRID) [PMID 33961781]; LMBR1L (BioGRID) [PMID 31073040]; LRRC59 (BioGRID) [PMID 34079125]; LRRN2 (IntAct/BioGRID) [PMID 28514442]; MAGI1 (BioGRID) [PMID 30944250]; MAPK14 (BioGRID) [PMID 21131360]; MAX (BIND) [PMID 12808131]; MGAT4C (IntAct/BioGRID) [PMID 28514442]; MYC (BIND) [PMID 12808131]; NEDD8-MDP1 (BioGRID) [PMID 33961781]; NFYA (BioGRID) [PMID 11158310]; NFYC (IntAct/BioGRID/HPRD) [PMID 11158310, 20936779]; NNMT (IntAct/BioGRID) [PMID 21988832]; OS9 (IntAct/BioGRID) [PMID 28514442, 33961781]; PARG (IntAct/BioGRID) [PMID 25609649]; PCDH20 (IntAct/BioGRID) [PMID 28514442, 33961781]; PCDHAC1 (IntAct/BioGRID) [PMID 28514442, 33961781].
ATF6 interacts with PCDHB11 (IntAct/BioGRID) [PMID 28514442]; PCDHB16 (IntAct/BioGRID) [PMID 28514442]; PCDHGA7 (BioGRID) [PMID 33961781]; PCDHGC5 (BioGRID) [PMID 33961781]; PDE3A (BioGRID) [PMID 33961781]; PEX14 (BioGRID) [PMID 34079125]; PIGH (BioGRID) [PMID 33961781]; PLEKHM2 (IntAct) [PMID 21915095]; PLGRKT (IntAct) [PMID 29568061]; POU5F1 (BioGRID) [PMID 29601799]; PPP2R5B (BioGRID) [PMID 33961781]; PPP2R5D (BioGRID) [PMID 33961781]; PTRH2 (BioGRID) [PMID 29568061]; RAB7A (BioGRID) [PMID 34432599]; RARRES1 (BioGRID) [PMID 33961781]; RIPK2 (BioGRID) [PMID 34623328]; RNF139 (BioGRID) [PMID 32614325]; RNF168 (BioGRID) [PMID 34623328]; RNF4 (BioGRID) [PMID 29180619]; RPN1 (BioGRID) [PMID 34079125]; SAR1A (IntAct/DIP) [PMID 19822759]; SEC62 (BioGRID) [PMID 32788342, 34079125]; SEC63 (BioGRID) [PMID 33957083]; SH3TC1 (IntAct/BioGRID) [PMID 25609649]; SOX2 (BioGRID) [PMID 29601799].
ATF6 interacts with SPARC (BioGRID) [PMID 31536960]; SPPL2B (BioGRID) [PMID 33961781]; SREBF2 (BioGRID) [PMID 14765107]; SRF (BioGRID/HPRD) [PMID 9271374]; SSR1 (BioGRID) [PMID 34079125]; ST7 (BioGRID) [PMID 29395067]; STIM1 (BioGRID) [PMID 34079125]; STK40 (IntAct/BioGRID) [PMID 25609649, 33961781]; STX4 (BioGRID) [PMID 34079125]; SYVN1 (BioGRID) [PMID 20160352]; TAF1 (BIND) [PMID 12808131]; TGOLN2 (BioGRID) [PMID 35696571]; TMEM106B (BioGRID) [PMID 33545068]; TMT1A (BioGRID) [PMID 34079125]; TNFRSF1A (IntAct/BioGRID) [PMID 21988832]; TRIB1 (BioGRID) [PMID 33961781]; TRIM25 (BioGRID) [PMID 29117863]; UBASH3A (IntAct) [PMID 35914814]; UBC (BioGRID) [PMID 16196087]; WFS1 (BioGRID) [PMID 20160352]; XBP1 (BIND/IntAct/BioGRID) [PMID 12805554, 20102225, 23661758]; YY1 (BioGRID/HPRD) [PMID 10866666, 15899857]; ZYG11A (BioGRID) [PMID 33961781].
ATF6 is in a complex with ATF6B (IntAct) [PMID 14681455, 23661758, 28186491, 32046286]; XBP1 (IntAct) [PMID 14681455, 17765680, 23661758, 28186491, 32046286].